# regulation of cholesterol efflux

Organism: Homo sapiens
Source: miEAA, miRPathDB GO Biological process mature

microRNAs (4):
hsa-miR-1249-3p, hsa-miR-126-3p, hsa-miR-128-3p, hsa-miR-199a-5p
